# associating

Organism: Homo sapiens
Source: Harmonizome dataset GeneRIF Biological Term Annotations
Set type: biological term
Association: gene-biological term associations from literature-supported statements describing functions of genes
Measurement: association by literature curation

Genes (116):
- ABL1 (ABL proto-oncogene 1, non-receptor tyrosine kinase)
- ADAMTS7 (ADAM metallopeptidase with thrombospondin type 1 motif 7)
- ADGRE5 (adhesion G protein-coupled receptor E5)
- AKAP12 (A-kinase anchoring protein 12)
- ALK (ALK receptor tyrosine kinase)
- ANXA2 (annexin A2)
- APEX1 (apurinic/apyrimidinic endodeoxyribonuclease 1)
- APOBEC3G (apolipoprotein B mRNA editing enzyme catalytic subunit 3G)
- ARHGDIB (Rho GDP dissociation inhibitor beta)
- ARRB1 (arrestin beta 1)
- ARRB2 (arrestin beta 2)
- AURKA (aurora kinase A)
- BCOR (BCL6 corepressor)
- BDNF (brain derived neurotrophic factor)
- BMI1 (BMI1 proto-oncogene, polycomb ring finger)
- BRD3 (bromodomain containing 3)
- BRD4 (bromodomain containing 4)
- CASP8 (caspase 8)
- CD274 (CD274 molecule)
- CD44 (CD44 molecule (IN blood group))
- CDC37 (cell division cycle 37, HSP90 cochaperone)
- CDH1 (cadherin 1)
- CHUK (component of inhibitor of nuclear factor kappa B kinase complex)
- CLEC4C (C-type lectin domain family 4 member C)
- CLEC6A (C-type lectin domain containing 6A)
- COL9A2 (collagen type IX alpha 2 chain)
- CRP (C-reactive protein)
- CRTC2 (CREB regulated transcription coactivator 2)
- CRYAB (crystallin alpha B)
- CSNK2A1 (casein kinase 2 alpha 1)
- CTNNB1 (catenin beta 1)
- CYLD (CYLD lysine 63 deubiquitinase)
- CYP11B1 (cytochrome P450 family 11 subfamily B member 1)
- CYP11B2 (cytochrome P450 family 11 subfamily B member 2)
- DAB2 (DAB adaptor protein 2)
- DDR1 (discoidin domain receptor tyrosine kinase 1)
- DISC1 (DISC1 scaffold protein)
- DPF2 (double PHD fingers 2)
- EIF5 (eukaryotic translation initiation factor 5)
- ELAVL1 (ELAV like RNA binding protein 1)
- ERBB2 (erb-b2 receptor tyrosine kinase 2)
- EREG (epiregulin)
- ESRRA (estrogen related receptor alpha)
- F2RL2 (coagulation factor II thrombin receptor like 2)
- FCER1G (Fc epsilon receptor Ig)
- FH (fumarate hydratase)
- FOXO6 (forkhead box O6)
- G6PC3 (glucose-6-phosphatase catalytic subunit 3)
- GNB2 (G protein subunit beta 2)
- GRN (granulin precursor)
- GSK3B (glycogen synthase kinase 3 beta)
- HDAC1 (histone deacetylase 1)
- HEY1 (hes related family bHLH transcription factor with YRPW motif 1)
- HIP1 (huntingtin interacting protein 1)
- HSF4 (heat shock transcription factor 4)
- IL10 (interleukin 10)
- IL2 (interleukin 2)
- IL27 (interleukin 27)
- INPP5D (inositol polyphosphate-5-phosphatase D)
- ITGAV (integrin subunit alpha V)
- KDM2A (lysine demethylase 2A)
- KLRC3 (killer cell lectin like receptor C3)
- KLRD1 (killer cell lectin like receptor D1)
- KMT2A (lysine methyltransferase 2A)
- LIM2 (lens intrinsic membrane protein 2)
- LOXL1 (lysyl oxidase like 1)
- LPAR1 (lysophosphatidic acid receptor 1)
- LRRC7 (leucine rich repeat containing 7)
- MALAT1 (metastasis associated lung adenocarcinoma transcript 1)
- MAP3K5 (mitogen-activated protein kinase kinase kinase 5)
- MCHR1 (melanin concentrating hormone receptor 1)
- MMP14 (matrix metallopeptidase 14)
- MYC (MYC proto-oncogene, bHLH transcription factor)
- MYH9 (myosin heavy chain 9)
- NHERF4 (NHERF family PDZ scaffold protein 4)
- NOTCH1 (notch receptor 1)
- NR3C1 (nuclear receptor subfamily 3 group C member 1)
- NUTM1 (NUT midline carcinoma family member 1)
- PARP3 (poly(ADP-ribose) polymerase family member 3)
- PAX6 (paired box 6)
- PDLIM4 (PDZ and LIM domain 4)
- PFN1 (profilin 1)
- PITX3 (paired like homeodomain 3)
- PQBP1 (polyglutamine binding protein 1)
- PRKAR1A (protein kinase cAMP-dependent type I regulatory subunit alpha)
- PTHLH (parathyroid hormone like hormone)
- PTK2 (protein tyrosine kinase 2)
- PYGM (glycogen phosphorylase, muscle associated)
- RAC1 (Rac family small GTPase 1)
- RAD51AP1 (RAD51 associated protein 1)
- RASA1 (RAS p21 protein activator 1)
- RHO (rhodopsin)
- RPS6KA1 (ribosomal protein S6 kinase A1)
- SARM1 (sterile alpha and TIR motif containing 1)
- SCD (stearoyl-CoA desaturase)
- SCX (scleraxis bHLH transcription factor)
- SNCA (synuclein alpha)
- SNIP1 (Smad nuclear interacting protein 1)
- SOX9 (SRY-box transcription factor 9)
- SPI1 (Spi-1 proto-oncogene)
- SSRP1 (structure specific recognition protein 1)
- SUZ12 (SUZ12 polycomb repressive complex 2 subunit)
- SYTL2 (synaptotagmin like 2)
- TAF5L (TATA-box binding protein associated factor 5 like)
- TLR3 (toll like receptor 3)
- TMEM102 (transmembrane protein 102)
- TOMM40 (translocase of outer mitochondrial membrane 40)
- TP63 (tumor protein p63)
- TROAP (trophinin associated protein)
- TUBA4A (tubulin alpha 4a)
- TYROBP (transmembrane immune signaling adaptor TYROBP)
- UTP20 (UTP20 small subunit processome component)
- YY1 (YY1 transcription factor)
- ZMYND19 (zinc finger MYND-type containing 19)
- ZNF185 (zinc finger protein 185 with LIM domain)
- ZNF217 (zinc finger protein 217)
